# APC/C:Cdc20 mediated degradation of Securin

Organism: Homo sapiens
Source: Harmonizome dataset Reactome Pathways 2014
Set type: pathway

Genes (64):
ANAPC4, PSMD12, PTTG1, CDC27, CDC20, PSMD14, PSMB11, ANAPC1, CDC16, PSMD7, PSMA2, PSMD6, PSMF1, ANAPC11, PSMD9, PSME4, PSMB10, PSMD5, PSMA5, ANAPC5, UBC, UBB, UBE2D1, PSMB2, ANAPC10,
PSMD8, PSMA6, PSMA3, PSMD13, PSMD1, PSMA8, PSMB4, PSME2, PSMB9, PSMA7, PSMC4, PSMD2, PSME1, UBE2C, PSMD10, PSMA4, PSMC2, UBA52, RPS27A, PSMD4, PSMB6, PSMD3, PSMD11, UBE2E1, PSMB1,
PSMC3, PSMC5, PSMB5, PSMA1, PSMC1, PSMB3, CDC26, PSME3, PSMB7, ANAPC2, PSMB8, CDC23, ANAPC7, PSMC6

Link: http://www.reactome.org/PathwayBrowser/#/R-HSA-174154
